Organism: Rattus norvegicus
Source: Gene Ontology annotations
Aspect: biological process
Evidence codes: IEA electronic annotation; IMP mutant phenotype; ISO sequence orthology; ISS sequence or structural similarity; TAS traceable author statement

Genes annotated directly (5):
- Inha (inhibin subunit alpha): involved in, IMP PMID:2500324; IMP PMID:8015360
- Ucn2 (urocortin 2): involved in, IMP PMID:19193717
- Crhr2 (corticotropin releasing hormone receptor 2): involved in, IMP PMID:19193717
- Inhbb (inhibin subunit beta B): involved in, ISS; IEA; ISO
- Fst (follistatin): involved in, TAS PMID:2725528

GO term: negative regulation of follicle-stimulating hormone secretion
Any process that stops, prevents, or reduces the frequency, rate or extent of the regulated release of follicle-stimulating hormone.
Identifier: GO:0046882
Synonyms: down regulation of follicle-stimulating hormone secretion; down-regulation of follicle-stimulating hormone secretion; downregulation of follicle-stimulating hormone secretion; negative regulation of follicle stimulating hormone secretion
Parent terms: is a negative regulation of gonadotropin secretion; is a regulation of follicle-stimulating hormone secretion
Regulates: negatively regulates follicle-stimulating hormone secretion
